# histone H2AT120pho reader activity

Organism: Schizosaccharomyces pombe
Source: Gene Ontology annotations
Aspect: molecular function
Evidence codes: IPI physical interaction

A histone reader that recognizes a histone H2A phosphorylated at threonine 120.

Genes annotated directly (1):
- crb2 (DNA repair protein): enables, IPI with hta1 (has input PR:000027564; part of mitotic G2 DNA damage checkpoint signaling) PMID:20679485

Identifier: GO:0140172
Synonyms: histone H2AS120pho reader activity
Parent terms: is a histone H2A reader activity
